PD0332991
Homo sapiens, DSigDB

Evidence: kinase inhibitor profiling, LINCS panel

Targets (83):
- AAK1 (AP2 associated kinase 1): 11.0% of control activity at 10uM
- ABL1 (ABL proto-oncogene 1, non-receptor tyrosine kinase): 15.0% of control activity at 10uM; 13.0% of control activity at 10uM
- BTK (Bruton tyrosine kinase): 13.0% of control activity at 10uM
- CAMK1D (calcium/calmodulin dependent protein kinase ID): 7.3% of control activity at 10uM
- CAMK2A (calcium/calmodulin dependent protein kinase II alpha): 3.2% of control activity at 10uM
- CAMK2B (calcium/calmodulin dependent protein kinase II beta): 4.4% of control activity at 10uM
- CAMK2D (calcium/calmodulin dependent protein kinase II delta): 6.8% of control activity at 10uM
- CAMK2G (calcium/calmodulin dependent protein kinase II gamma): 11.0% of control activity at 10uM
- CDK14 (cyclin dependent kinase 14): 5.0% of control activity at 10uM
- CDK16 (cyclin dependent kinase 16): 0.2% of control activity at 10uM
- CDK17 (cyclin dependent kinase 17): 2.7% of control activity at 10uM
- CDK4 (cyclin dependent kinase 4): 2.0% of control activity at 10uM; 0.0% of control activity at 10uM
- CDK7 (cyclin dependent kinase 7): 12.0% of control activity at 10uM
- CDKL2 (cyclin dependent kinase like 2): 6.8% of control activity at 10uM
- CDKL5 (cyclin dependent kinase like 5): 1.0% of control activity at 10uM
- CIT (citron rho-interacting serine/threonine kinase): 3.2% of control activity at 10uM
- CLK1 (CDC like kinase 1): 1.2% of control activity at 10uM
- CLK2 (CDC like kinase 2): 0.4% of control activity at 10uM
- CLK4 (CDC like kinase 4): 2.0% of control activity at 10uM
- CSNK2A1 (casein kinase 2 alpha 1): 0.1% of control activity at 10uM
- CSNK2A2 (casein kinase 2 alpha 2): 0.7% of control activity at 10uM
- DAPK1 (death associated protein kinase 1): 2.4% of control activity at 10uM
- DAPK2 (death associated protein kinase 2): 2.4% of control activity at 10uM
- DAPK3 (death associated protein kinase 3): 0.5% of control activity at 10uM
- DCLK1 (doublecortin like kinase 1): 2.9% of control activity at 10uM
- DCLK2 (doublecortin like kinase 2): 2.9% of control activity at 10uM
- DCLK3 (doublecortin like kinase 3): 9.6% of control activity at 10uM
- DSTYK (dual serine/threonine and tyrosine protein kinase): 5.0% of control activity at 10uM
- DYRK1A (dual specificity tyrosine phosphorylation regulated kinase 1A): 0.9% of control activity at 10uM
- DYRK1B (dual specificity tyrosine phosphorylation regulated kinase 1B): 3.2% of control activity at 10uM
- DYRK2 (dual specificity tyrosine phosphorylation regulated kinase 2): 5.5% of control activity at 10uM
- EIF2AK4 (eukaryotic translation initiation factor 2 alpha kinase 4): 0.4% of control activity at 10uM
- FLT3 (fms related receptor tyrosine kinase 3): 1.6% of control activity at 10uM; 2.1% of control activity at 10uM
- GAK (cyclin G associated kinase): 4.4% of control activity at 10uM
- GRK7 (G protein-coupled receptor kinase 7): 13.0% of control activity at 10uM
- HIPK1 (homeodomain interacting protein kinase 1): 0.1% of control activity at 10uM
- HIPK2 (homeodomain interacting protein kinase 2): 0.3% of control activity at 10uM
- HIPK3 (homeodomain interacting protein kinase 3): 2.1% of control activity at 10uM
- HIPK4 (homeodomain interacting protein kinase 4): 6.0% of control activity at 10uM
- IRAK1 (interleukin 1 receptor associated kinase 1): 0.9% of control activity at 10uM
- JAK2 (Janus kinase 2): 0.7% of control activity at 10uM
- JAK3 (Janus kinase 3): 8.5% of control activity at 10uM
- MAP2K2 (mitogen-activated protein kinase kinase 2): 9.1% of control activity at 10uM
- MAP3K15 (mitogen-activated protein kinase kinase kinase 15): 11.0% of control activity at 10uM
- MAP3K19 (mitogen-activated protein kinase kinase kinase 19): 4.3% of control activity at 10uM
- MAP3K3 (mitogen-activated protein kinase kinase kinase 3): 4.2% of control activity at 10uM
- MAP3K7 (mitogen-activated protein kinase kinase kinase 7): 7.9% of control activity at 10uM
- MAPK10 (mitogen-activated protein kinase 10): 0.4% of control activity at 10uM
- MAPK15 (mitogen-activated protein kinase 15): 9.4% of control activity at 10uM
- MAPK7 (mitogen-activated protein kinase 7): 0.7% of control activity at 10uM
- MAPK8 (mitogen-activated protein kinase 8): 1.6% of control activity at 10uM
- MAPK9 (mitogen-activated protein kinase 9): 0.5% of control activity at 10uM
- MARK3 (microtubule affinity regulating kinase 3): 8.0% of control activity at 10uM
- MAST1 (microtubule associated serine/threonine kinase 1): 5.0% of control activity at 10uM
- MINK1 (misshapen like kinase 1): 7.6% of control activity at 10uM
- MYLK (myosin light chain kinase): 7.6% of control activity at 10uM
- NTRK1 (neurotrophic receptor tyrosine kinase 1): 6.5% of control activity at 10uM
- NTRK2 (neurotrophic receptor tyrosine kinase 2): 12.0% of control activity at 10uM
- NUAK2 (NUAK family kinase 2): 1.0% of control activity at 10uM
- PHKG2 (phosphorylase kinase catalytic subunit gamma 2): 5.0% of control activity at 10uM
- PIK3CA (phosphatidylinositol-4,5-bisphosphate 3-kinase catalytic subunit alpha): 6.0% of control activity at 10uM; 10.0% of control activity at 10uM
- PIK3CB (phosphatidylinositol-4,5-bisphosphate 3-kinase catalytic subunit beta): 7.3% of control activity at 10uM
- PIK3CG (phosphatidylinositol-4,5-bisphosphate 3-kinase catalytic subunit gamma): 6.8% of control activity at 10uM
- PIP4K2C (phosphatidylinositol-5-phosphate 4-kinase type 2 gamma): 1.0% of control activity at 10uM
- PLK1 (polo like kinase 1): 8.4% of control activity at 10uM
- PLK2 (polo like kinase 2): 14.0% of control activity at 10uM
- PLK4 (polo like kinase 4): 3.2% of control activity at 10uM
- PRKD1 (protein kinase D1): 0.9% of control activity at 10uM
- PRKD2 (protein kinase D2): 0.7% of control activity at 10uM
- PRKD3 (protein kinase D3): 0.8% of control activity at 10uM
- RET (ret proto-oncogene): 14.0% of control activity at 10uM
- RPS6KA1 (ribosomal protein S6 kinase A1): 12.0% of control activity at 10uM
- RPS6KA2 (ribosomal protein S6 kinase A2): 14.0% of control activity at 10uM
- RPS6KA4 (ribosomal protein S6 kinase A4): 3.2% of control activity at 10uM
- RPS6KA5 (ribosomal protein S6 kinase A5): 15.0% of control activity at 10uM
- SLK (STE20 like kinase): 1.3% of control activity at 10uM
- STK16 (serine/threonine kinase 16): 3.4% of control activity at 10uM
- STK39 (serine/threonine kinase 39): 6.8% of control activity at 10uM
- TAOK1 (TAO kinase 1): 11.0% of control activity at 10uM
- TAOK3 (TAO kinase 3): 8.1% of control activity at 10uM
- TSSK1B (testis specific serine kinase 1B): 8.0% of control activity at 10uM
- ULK1 (unc-51 like autophagy activating kinase 1): 3.1% of control activity at 10uM
- ULK2 (unc-51 like autophagy activating kinase 2): 0.0% of control activity at 10uM
